dystroglycan binding
Bos taurus, Gene Ontology annotations

Binding to dystroglycan, a glycoprotein found in non-muscle tissues as well as in muscle tissues, often in association with dystrophin. The native dystroglycan cleaved into two non-covalently associated subunits, alpha (N-terminal) and beta (C-terminal).

Identifier: GO:0002162
Parent terms: is a protein binding
Aspect: molecular function
Evidence codes: IEA electronic annotation

Genes annotated directly: enables, IEA (5):
AGR2 AGR3 DAG1 LARGE2 MAP2
